# NR2E1 (nuclear receptor subfamily 2 group E member 1)

Organism: Homo sapiens
Source: ChEA3, GTEx co-expression library
Content: the 300 genes whose expression follows the factor's most closely across GTEx samples

Co-expressed genes (300):
OSTM1-AS1, MLC1, GABRA2, SFXN5, ACBD7, SLC1A2, FAM171B, RGS20, NCAN, LHX2, HHIPL1, GPC5, TTYH1, STOX1, CSPG5, NTRK2, GABRG1, MT3, PSD2, BCAN, CTNND2, ETNPPL, DDAH1, HEPACAM, RANBP3L,
NPAS3, CTNNA2, BAALC, SLC25A18, SLC1A3, MIR9-1HG, PTPRZ1, OBI1-AS1, AQP4, GAREM2, GPR37L1, RLBP1, FOXG1, ARNT2, CABLES1, SOX2, ADCYAP1R1, AIFM3, MIR9-2HG, LINC02123, NTSR2, NWD1, GLUD1, SLC39A12, OLFM2,
ENHO, ARHGEF26-AS1, SLC6A1, NDP, GRM3, PALM, POU3F2, CPE, CDH20, ATP1A2, IL17D, DCLK2, SMIM45, LIX1, ASPNAT, ADGRB1, TP53BP2, KCNIP1, FAM107A, MED29, PANTR1, STON2, TSPAN7, LINC01114, NKAIN4,
PPP2R2B, MMD2, LINC00499, PON2, CRB1, ATP1B2, MRO, CHST1, CDH4, SNN, LRRC3B, ALDH7A1, LSAMP, NLGN3, RASL10A, CRB2, TUBB2B, CTXN1, FMN2, GNAO1, METRN, BRINP2, CST3, NRG3, LINC01785,
LGI1, SCG3, NKAIN3, PCDHGC3, AHCYL1, KCNJ10, CHST10, SCD5, POU3F3, SLC25A23, ASTN1, SLC18B1, GPR143, PPP2R2C, WDFY3-AS2, WASF3, LINC01998, THRA, DIPK1C, GPRC5B, ELFN2, SLITRK2, KBTBD11, FXYD7, HSD11B1L,
LYPD1, FAM181B, GABRB1, PHACTR3, VAC14-AS1, CASKIN1, CYP46A1, ADGRB2, ITM2C, OPHN1, SNPH, SNX32, MAP3K10, TMEM132A, CA11, ASB3, NECAB2, MCF2L2, GPM6B, DLL3, NIM1K, CADM2, DLGAP3, PITPNC1, FBXO2,
GABBR1, RIMS4, ALDH5A1, FBXL16, GDF1, SHISA7, TNIK, ARF3, AMZ1, OMG, PSD, ABR, ITPK1, PCDH9, NDRG2, ALDH6A1, DEAF1, CACNG4, PTN, LMTK3, PHLPP1, SLC15A2, ALDOC, PCYT1B, MTSS2,
MAPK4, SLCO1C1, JPH3, DTNA, POLR3H, LHFPL3, MEGF10, SALL3, SERP2, LRRC4B, FAM168A, ADCY2, KCNK4, SRI, CDIP1, KIAA0319, DPF1, COPS9, LANCL2, LINC02282, C18orf32, CPNE6, SMOX, GPM6A, NR4A2,
CSAG1, ACSBG1, YWHAE, SLC1A4, WNT7A, PLPPR3, CCDC106, GRID1, MAGI2, RNF208, SNTG1, TNR, BAIAP2-DT, KIAA0930, ADORA1, KIF5A, YJEFN3, NCS1, STK32C, CACNG7, BRINP1, MAPK10, ERBB4, MGAT5B, LZTS1,
NCAM2, ABI2, BTBD9, KCNF1, APC2, PTPRA, FKBP1B, ASRGL1, ELOVL2, SYT11, CACNG3, SEPTIN5, NGRN, SLC35F1, GABRA4, HSPBP1, ABAT, PPP1R16B, DLG4, ASIC1, ABHD8, B3GAT1, WSB2, KCNQ3, DSCAM,
PLPPR1, JAKMIP1, TMEM132B, ITPKA, BRD3OS, ERI3, ACSL6, CAMK2N1, KCNH3, MMP17, PHYHIPL, LMF1, LRRC7, GRIA3, PLPPR5, LINC01122, SOWAHA, NRSN1, LIN28B-AS1, ARL3, ZNF428, C1QL2, KCTD17, RAB41, ARHGEF4,
TMOD2, AMOT, FAM171A1, RORB, PIANP, SEPTIN3, HCN2, DCX, MYO10, TSC22D4, C1QTNF4, CIT, CDK5, KCNN1, C2orf80, NRCAM, ADCY8, NACC2, KIF1A, CELF5, PCDH10, STMN3, PEA15, SH2D5, ASPHD1
